GO term: RNA polymerase II transcription initiation surveillance
Species: Caenorhabditis elegans
Database: Gene Ontology annotations
Description: A process that promotes premature RNA polymerase II transcription termination of transcripts that are unfavorably configured for transcriptional elongation by releasing RNA polymerase II from bound DNA or promoting RNA polymerase II degradation.
Identifier: GO:0160240
Parent terms: is a nuclear RNA surveillance; part of transcription initiation at RNA polymerase II promoter
Aspect: biological process
Evidence codes: IBA biological aspect of ancestor

Genes annotated directly: involved in, IBA (4):
ints-4 ints-1 ints-7 ints-2
